Adipose-L2-hAd7
Homo sapiens, Enrichr library Azimuth 2023

Set type: marker genes of a cell type
Resource: https://azimuth.hubmapconsortium.org/

Genes (9):
SLC19A3, PCDH9, GHR, LINC02237, RGS6, AC004160.1, PLIN1, PLIN4, TRHDE-AS1
